# Bent sperm flagella

Organism: Homo sapiens
Source: Human Phenotype Ontology gene annotations

The proportion of sperm cells whose flagella is sharply curved or has a sharp angle is above normal limits.

Genes with this phenotype in their diseases (4):
- STK33 (serine/threonine kinase 33): spermatogenic failure 93 (OMIM:620849, 3/3)
- CFAP61 (cilia and flagella associated protein 61): spermatogenic failure 84 (OMIM:620409, 9/9)
- DNAH12 (dynein axonemal heavy chain 12): spermatogenic failure 100 (OMIM:621209, 8/8)
- AK9 (adenylate kinase 9): spermatogenic failure 89 (OMIM:620705, 1/5)

Genes in whose patients this phenotype was looked for and not seen (3):
- CFAP57 (cilia and flagella associated protein 57): spermatogenic failure 95 (OMIM:620917, 0/2)
- CFAP54 (cilia and flagella associated protein 54): spermatogenic failure 98 (OMIM:621124, 0/2)
- LRRC23 (leucine rich repeat containing 23): spermatogenic failure 92 (OMIM:620848, 0/1)

Identifier: HP:0034811
Parent terms: is a Abnormal sperm tail morphology
